Organism: Homo sapiens
Source: Harmonizome dataset DisGeNET Gene-Disease Associations
Set type: disease
Association: gene-disease associations curated from genetic association studies
Measurement: genetic association by data aggregation from genome-wide association and other genetic association studies

Genes (66):
- TGFB1 (transforming growth factor beta 1)
- SOCS1 (suppressor of cytokine signaling 1)
- APOH (apolipoprotein H)
- XIAP (X-linked inhibitor of apoptosis)
- KHDRBS1 (KH RNA binding domain containing, signal transduction associated 1)
- EHMT1 (euchromatic histone lysine methyltransferase 1)
- IL1RN (interleukin 1 receptor antagonist)
- XPR1 (xenotropic and polytropic retrovirus receptor 1)
- TLR4 (toll like receptor 4)
- IL6 (interleukin 6)
- SLC5A1 (solute carrier family 5 member 1)
- NR1I2 (nuclear receptor subfamily 1 group I member 2)
- SUMO1 (small ubiquitin like modifier 1)
- NOX4 (NADPH oxidase 4)
- NUP62 (nucleoporin 62)
- NR1I3 (nuclear receptor subfamily 1 group I member 3)
- ADM (adrenomedullin)
- MAPK8 (mitogen-activated protein kinase 8)
- NFE2L2 (NFE2 like bZIP transcription factor 2)
- GLP1R (glucagon like peptide 1 receptor)
- UBE2I (ubiquitin conjugating enzyme E2 I)
- ACSL4 (acyl-CoA synthetase long chain family member 4)
- CFH (complement factor H)
- GORASP1 (golgi reassembly stacking protein 1)
- PTGS2 (prostaglandin-endoperoxide synthase 2)
- THBD (thrombomodulin)
- GOT2 (glutamic-oxaloacetic transaminase 2)
- USP22 (ubiquitin specific peptidase 22)
- OCLN (occludin)
- PALM (paralemmin)
- GTF2H1 (general transcription factor IIH subunit 1)
- NLRP3 (NLR family pyrin domain containing 3)
- TNF (tumor necrosis factor)
- ABCB1 (ATP binding cassette subfamily B member 1)
- SOCS3 (suppressor of cytokine signaling 3)
- RELA (RELA proto-oncogene, NF-kB subunit)
- MB (myoglobin)
- NPY (neuropeptide Y)
- CTNNB1 (catenin beta 1)
- CIRBP (cold inducible RNA binding protein)
- UQCRFS1 (ubiquinol-cytochrome c reductase, Rieske iron-sulfur polypeptide 1)
- GCG (glucagon)
- DCTN4 (dynactin subunit 4)
- DPP4 (dipeptidyl peptidase 4)
- SQSTM1 (sequestosome 1)
- ATG4B (autophagy related 4B cysteine peptidase)
- CD59 (CD59 molecule (CD59 blood group))
- SYT1 (synaptotagmin 1)
- NOS3 (nitric oxide synthase 3)
- MYD88 (MYD88 innate immune signal transduction adaptor)
- WNK1 (WNK lysine deficient protein kinase 1)
- RHBDF2 (rhomboid 5 homolog 2)
- CASP3 (caspase 3)
- RALBP1 (ralA binding protein 1)
- SLC2A1 (solute carrier family 2 member 1)
- NGDN (neuroguidin)
- PTX3 (pentraxin 3)
- TAGLN (transgelin)
- IL10 (interleukin 10)
- SIRT1 (sirtuin 1)
- AQP4 (aquaporin 4)
- RIPK1 (receptor interacting serine/threonine kinase 1)
- RAG1 (recombination activating 1)
- GABPA (GA binding protein transcription factor subunit alpha)
- HGF (hepatocyte growth factor)
- ZGLP1 (zinc finger GATA like protein 1)

Gene list: Gastrointestinal Tract Vascular Insufficiency
Link: https://www.disgenet.org/browser/0/1/0/C0156149
